# DNA metabolic process (GO:0006259)

Organism: Danio rerio
Source: FishEnrichr library GO Biological Process 2018
Set type: genes annotated to a Gene Ontology biological process

Genes (51):
mnat1, xrcc6, orc3, top2b, dnase1, rbm17, timeless, psme4b, dna2, msh6, top2a, prkdc, mbd1b, prim1, lig4, pold1, msh3, pnkp, xrcc5, wrn, mms19, dot1l, psme4a, mcm10, top1a,
rad9b, rad9a, inip, pola2, rnaseh1, top1mt, ube2nb, brcc3, eri1, eri2, rif1, recql5, dnmt1, cdt1, msh2, orc6, recql4, pif1, top3a, orc4, cdc7, wdhd1, orc5, orc1, nthl1,
top3b
